Organism: Homo sapiens
Source: MSigDB 2026.2.Hs, GO cellular component

Members (62):
ATP6V1B1, ATP6V0D1, ATP6V1E1, ATP6V0D2, ATP6V0A4, PLN, ABCC8, ATP6V1F, ABCB10, ATP1B3, FXYD1, ABCB6, ABCG8, ABCD4, VMA22, ABCB8, ATP6V1C1, ATP6V1H, SLC9A1, ATP6V0A1, FXYD3, SLC9A3, ATP1A1, ABCB7, VMA12,
KCNJ8, ATP6AP2, ATP6V0C, ATP6V0A2, ATP6V0E2, TCIRG1, ATP6V0B, ATP6V1G2, ABCC9, ATP4B, SPAAR, ATP1A2, FECH, ATP1B1, ATP12A, ATP1B4, ATP6V1A, ATP6V1C2, ATP6V1G1, ATP6V1E2, CHP2, FXYD2, FXYD4, CHP1, TESC,
ATP6V1B2, ATP2A2, ATP1B2, ATP1A3, RNASEK, ATP1A4, ATP6V0E1, ATP6AP1, ABCA2, ABCG5, ATP6V1D, ATP6V1G3

Gene list: GOCC_ATPASE_DEPENDENT_TRANSMEMBRANE_TRANSPORT_COMPLEX
ATPase dependent transmembrane transport complex
Exact source: GO:0098533
